Gene set: EBSELEN
Species: Homo sapiens
Database: Harmonizome dataset DGIdb Drug Targets 2026
Description: A benzoselenazole that is 1,2-benzoselenazol-3-one carrying an additional phenyl substituent at position 2. Acts as a mimic of glutathione peroxidase. (Chemical Entities of Biological Interest Ontology, CHEBI_77543)
Link: https://dgidb.org/results?searchType=drug&searchTerms=EBSELEN
Set type: drug
Association: protein-drug associations by data aggregation and curation
Measurement: association by data aggregation

Genes (35):
PMM2, BBOX1, PHOSPHO1, ARRB1, MPI, GLA, ALOX12, ALB, GBA1, PKM, ALOX15B, GLS, G6PD, RGS4, MPHOSPH8, KAT2A, ALOX15, POLB, CBX1, PLK1, FEN1, HPGD, KDM4E, BAZ2B, ALDH1A1,
HSD17B10, IDH1, CYP2C9, KDM4A, CYP2C19, GMNN, VDR, CYP2D6, EHMT2, CYP3A4
